Organism: Homo sapiens
Source: DSigDB
Evidence: approved drug, PubChem bioassay activity

Targets (9):
- CYP3A4 (cytochrome P450 family 3 subfamily A member 4)
- GSR (glutathione-disulfide reductase): IC50 8.1 uM
- CYP2D6 (cytochrome P450 family 2 subfamily D member 6 (gene/pseudogene))
- CYP1A2 (cytochrome P450 family 1 subfamily A member 2)
- CYP2C9 (cytochrome P450 family 2 subfamily C member 9)
- ALDH1A1 (aldehyde dehydrogenase 1 family member A1): Potency 3.1623 uM
- TP53 (tumor protein p53): Potency 1.1883 uM
- NFE2L2 (NFE2 like bZIP transcription factor 2): Ratio Potency (uM) 7.49722 uM
- CYP2C19 (cytochrome P450 family 2 subfamily C member 19)

Compound: carmustine
